response to hyperoxia (GO:0055093)
Rattus norvegicus, miEAA, GO Annotations indirect mature

microRNAs (19):
rno-miR-206-3p, rno-miR-125a-5p, rno-let-7d-5p, rno-miR-181a-5p, rno-miR-338-3p, rno-miR-145-5p, rno-miR-30b-5p, rno-miR-34a-3p, rno-miR-10b-5p, rno-miR-376b-5p, rno-miR-290, rno-miR-132-3p, rno-miR-134-5p, rno-miR-30c-5p, rno-miR-124-3p, rno-miR-29b-3p, rno-miR-34a-5p, rno-miR-664-3p, rno-miR-30a-5p
